# cellular response to cold

Organism: Homo sapiens
Source: miEAA, miRPathDB GO Biological process mature

microRNAs (3):
- hsa-miR-3617-5p
- hsa-miR-200c-3p
- hsa-miR-641
